Organism: Homo sapiens
Source: miEAA, miRTarBase mature

microRNAs (123):
- hsa-miR-106a-5p
- hsa-miR-106b-5p
- hsa-miR-1279
- hsa-miR-1295b-3p
- hsa-miR-1295b-5p
- hsa-miR-130a-3p
- hsa-miR-130b-3p
- hsa-miR-143-3p
- hsa-miR-1468-3p
- hsa-miR-154-3p
- hsa-miR-17-5p
- hsa-miR-1912-3p
- hsa-miR-197-3p
- hsa-miR-1976
- hsa-miR-19a-3p
- hsa-miR-19b-3p
- hsa-miR-205-3p
- hsa-miR-20a-5p
- hsa-miR-20b-5p
- hsa-miR-2114-3p
- hsa-miR-221-5p
- hsa-miR-301a-3p
- hsa-miR-301b-3p
- hsa-miR-302a-3p
- hsa-miR-302b-3p
- hsa-miR-302c-3p
- hsa-miR-302d-3p
- hsa-miR-302e
- hsa-miR-32-5p
- hsa-miR-335-5p
- hsa-miR-33a-5p
- hsa-miR-3609
- hsa-miR-3666
- hsa-miR-372-3p
- hsa-miR-373-3p
- hsa-miR-376a-3p
- hsa-miR-376b-3p
- hsa-miR-377-5p
- hsa-miR-3973
- hsa-miR-4263
- hsa-miR-4295
- hsa-miR-454-3p
- hsa-miR-4722-3p
- hsa-miR-4731-5p
- hsa-miR-4755-3p
- hsa-miR-4764-3p
- hsa-miR-4770
- hsa-miR-4796-3p
- hsa-miR-487a-3p
- hsa-miR-495-3p
- hsa-miR-5009-3p
- hsa-miR-500b-3p
- hsa-miR-5089-5p
- hsa-miR-512-3p
- hsa-miR-5193
- hsa-miR-519a-3p
- hsa-miR-519b-3p
- hsa-miR-519c-3p
- hsa-miR-519d-3p
- hsa-miR-520a-3p
- hsa-miR-520b-3p
- hsa-miR-520c-3p
- hsa-miR-520d-3p
- hsa-miR-520e-3p
- hsa-miR-520g-3p
- hsa-miR-520h
- hsa-miR-526b-3p
- hsa-miR-548a-5p
- hsa-miR-548ab
- hsa-miR-548ad-5p
- hsa-miR-548ae-5p
- hsa-miR-548ah-5p
- hsa-miR-548aj-5p
- hsa-miR-548ak
- hsa-miR-548am-5p
- hsa-miR-548ap-5p
- hsa-miR-548aq-5p
- hsa-miR-548ar-5p
- hsa-miR-548as-5p
- hsa-miR-548au-5p
- hsa-miR-548av-5p
- hsa-miR-548aw
- hsa-miR-548ay-5p
- hsa-miR-548b-5p
- hsa-miR-548bb-5p
- hsa-miR-548c-5p
- hsa-miR-548d-5p
- hsa-miR-548f-5p
- hsa-miR-548g-5p
- hsa-miR-548h-5p
- hsa-miR-548i
- hsa-miR-548j-5p
- hsa-miR-548k
- hsa-miR-548l
- hsa-miR-548o-5p
- hsa-miR-548w
- hsa-miR-548x-5p
- hsa-miR-548y
- hsa-miR-5589-5p
- hsa-miR-559
- hsa-miR-5684
- hsa-miR-5688
- hsa-miR-576-3p
- hsa-miR-576-5p
- hsa-miR-603
- hsa-miR-6086
- hsa-miR-6088
- hsa-miR-619-5p
- hsa-miR-6506-5p
- hsa-miR-655-5p
- hsa-miR-660-3p
- hsa-miR-6727-3p
- hsa-miR-6747-3p
- hsa-miR-6791-3p
- hsa-miR-6802-3p
- hsa-miR-6829-3p
- hsa-miR-6832-5p
- hsa-miR-7-1-3p
- hsa-miR-7-2-3p
- hsa-miR-8054
- hsa-miR-8073
- hsa-miR-888-5p
- hsa-miR-93-5p

microRNA set: SAMD8
